Organism: Homo sapiens
Source: Rat Genome Database disease ontology annotations
Evidence codes: IAGP association of genotype and phenotype

Genes annotated directly (1):
- NSMCE3 (NSE3 component of SMC5/6 complex): IAGP from OMIM

Disease: Lung Damage, Immunodeficiency and Chromosome Breakage Syndrome
Identifier: DOID:9001610
Synonyms: LICS; lung disease, immunodeficiency, and chromosome breakage syndrome; NSMCE3-RELATED CONDITION
Parent terms: is a syndrome; is a primary immunodeficiency disease; is a lung disease; is a Lung Injury; is a Chromosome Breakage; is a DNA Repair-Deficiency Disorders
